Organism: Homo sapiens
Source: GenCC gene-disease validity submissions

Genes (1):
- RFX5 (regulatory factor X5): strong (autosomal recessive, PanelApp Australia) PMID:7699327 PMID:7990905

Disease: MHC class II deficiency 5
Identifier: MONDO:0971016
